# CEP41

Organism: Homo sapiens
Source: miEAA, miRTarBase mature

microRNAs (4):
- hsa-miR-155-5p
- hsa-miR-193b-3p
- hsa-miR-153-5p
- hsa-miR-129-5p
